# SMARCB1 (SWI/SNF related BAF chromatin remodeling complex subunit B1) (part 7 of 7)

Organism: Homo sapiens
Source: GTRD 20.06
Method: at least one ChIP-seq meta-cluster of the factor in the promoter, -1000 to +100 bp from the transcription start site

Bound genes, continued:
CCT6A, DENND1A, LNPEP, REPS2, ENSG00000227946, GEMIN7, NPW, SENP6, MTCP1, GALNT9, VWCE, DPPA4, BCL7B, OSBP2, NR3C1, ZNF587B, SYCP2, ZNF513, LRP1B, AGTRAP, SHMT2, ENSG00000267422, ANGEL2, RNF103, SLC29A1,
MESP1, GTF3C4, ZNF8, SNHG31, ADH6, ENSG00000283485, DENND1B, AC006116.9, IFRD2, ME3, EPB41L4A-DT, ENSG00000273184, DNAJB5, THBS3-AS1, ZNF286A, TAB2, ARL2BP, TSPAN3, SLEAR, BCOR, SNRNP25, ENSG00000263312, NKTR, PEX16, RNU6-228P,
MYO1B-AS1, AC010735.2, CLEC4OP, SAFB, PIGX, P3H2-AS1, SNX16, DHX8, KIF18A, IQGAP1, AC083801.2, RPS27AP6, WDR11, MARK2, SKOR1, QRICH1, ZNF280D, TRAF5, EXT1, RIPK4, MTMR2, GTF2H3, SIX2, KCNK7, LOC646012,
EMG1, LOC124905134, LOC403312, CDC20B, HTR7, AHI1, NRG2, HOXA10-AS, AC019209.2, POMZP3, UBE2U, AGK-DT, TMEM184A, ENSG00000254860, MT1F, SLC30A4, SELENOS, S100A2, MYO5A, TMEM45B, ATPAF2, CBX8, CFDP1, VWC2L, IGBP1,
PIP4P2, CYP4F12, EXOC1, BCLAF1, C21orf91, CEP76, RPL8, CCNB1, SBNO1, INTS4, BTRC, KRTAP4-2, UPK2, QRSL1, TCP11L1, ENSG00000258384, ENSG00000213228, PRICKLE4, ENSG00000272081, AL034428.1, ZNF546, VLDLR, EPHA7, FAM167B, ALG1,
ENSG00000273049, TTLL11, AC010761.6, AP001107.5, ENSG00000257800, HR, ITGB1-DT, POLR3C, GSDMC, AP003555.2, SLC22A15, RPL4, MGMT, LHFPL5, PHYKPL, AC013553.3, RTL9, ENSG00000258179, ENSG00000268107, SNORD49A, LOC101929073, WDR87, ENSG00000268614, NPIPB8, PIGM,
NBEAL2, SLC9B2, ENSG00000256982, HOMER3, CRB3, CUZD1, FER1L6-AS1, SF3B2, WASHC2FP, OPA3, ENSG00000280734, KATNB1, MIR3142HG, MEIS3, ENSG00000139323, RNASEL, TRIM28, FN3K, ILDR1, FKBP4, JAGN1, SARAF, FAM171A2, PLXNC1, RAB3IP-DT,
LINC01511, ELL3, CYB5D2, ENSG00000215486, METAP1D, MAD2L2, FAM199X, ADCY7, FRAT1, AP001172.2, ZNF682, ENSG00000261427, ENSG00000120341, FRMD4A, GPN1, ARIH1, SP1, BBOX1-AS1, BDNF, AC005625.1, DDX11, PMPCB, STK16, ENSG00000256721, RPS17P7,
AC004466.2, MAP4K3, S100A10, MGAT2, SEPTIN5, TUSC1, LOXL4, CHDH, APOBEC3G, RNU6-401P, ARHGEF38-IT1, GTSE1, ZMIZ1, SAMD12, CORO1A, PPP2R5D, TERF1, SLC9A8, H2AZ2-DT, ECHDC3, FAM161A, SPDYA, ENSG00000260249, ENSG00000226213, GRID2,
MMP10, FALEC, NEK2-DT, KHDC1-AS1, D2HGDH, CCDC190, AC008608.2, NR2C2AP, LINC01089, RAB6C, ENSG00000265982, ZNF475, SLC25A26, ERVW-1, MIR6715A, CDKN1C, MAN2A2, EAPP, SCNN1A, CXCL12, FIZ1, CCNF, KAT14, DPH6-DT, LOC100130801,
MED23, AL139420.2, TRIM13, MISP, EWSR1, MFF-DT, MIEN1, COL5A1, EXOSC4, ARK2N, PTPRO, MFSD12, CUTC, MSH6, AC106028.2, EMSY, MYOD1, ENSG00000254363, OSTM1, ENSG00000253512, DNAAF9, CASP3, KIF13A, ZBTB35, AC074286.1,
SLC4A4, ZNF488, CTR9, SCAND1, RNA5S13, PCNP, ZNF225-AS1, AC013394.1, DCP2, CSF2RB, AARSD1, AC114489.1, AC025048.1, RNU2-2, LOC100419928, AL591845.1, PLXNA2, ISG20L2, MMADHC, TNFRSF18, KLHL24, AC074032.1, RPL12P25, CLTCL1, FZD2,
ZNF468, TRPC4AP, B3GALT6, MICU3, FO704657.1, ENSG00000279825, RBM14-RBM4, FAM219B, NEURL4, ENSG00000231154, SNHG3, MAP6D1, UPF2, CIAPIN1, SLC2A14, ZNF529, ENSG00000223734, RAB11B-AS1, CAPRIN2, SLC35D1, ENSG00000267737, RPL36, PALM, RAVER2, CTNND1,
CPPED1, NPAS2, SNX25P1, ENSG00000254275, NFKBIA, GSK3B-DT, AJ009632.2, WBP2, CENPO, DHX38, PDCD2L, CCNI, ENSG00000277981, AC100835.1, DEPP1, ITPRID2, ITGB2, MIR3189, ZNF3, FAM131A, MAL2, GRIN2B, ABCB8, RNA5SP137, RNA5SP245,
SMAGP, E2F4, ENSG00000255835, LOC105370969, PITX1-AS1, ENSG00000230309, RPL26L1, PLK2, CASZ1, CSRNP1, PRPF18, H1-10, ENSG00000258690, ATP5F1C, MRPL40, PEDS1-UBE2V1, GLOD5, TACR1-AS1, SOX15, MIR4522, CIART, RAB35, SERP1, MTREX, SAR1B,
AC068580.1, G0S2, PLK4, ENSG00000215296, EIF2AK4, EXOSC2, KRT18P46, NCAPG2, MAZ, FOXO3, MTUS1, CES5A, SPDL1, MIR3649, HSPA8, ENSG00000225675, DDX5, AL445190.1, SH3BGRL, H1-5, MIR191, HMGN4, SRP54, NLGN1, RNASEH1,
NIBAN2, TSR3, NOD1, RTN2, ENTREP3, ENSG00000235042, TSNARE1, MPHOSPH10, CCDC50, RBM27, SCG5-AS1, AL392046.1, MIR4519, FBL, KCNQ1OT1, ZFP36L1, TBC1D20, CD109, COPS8, TMEM129, ENSG00000260678, ENSG00000260173, AC118553.1, MIEF2, ENSG00000255968,
MIR155HG, AC090115.1, COL8A1, PROS1, TRPC6P7, ST6GALNAC2, AP001107.3, MINDY1, SLC15A3, ARHGEF28, TMCC1, MTFR1, ENSG00000225039, AL022322.1, SIGIRR, PAPPA, ACBD5, RP1, GPANK1, BEND6, MAP1S, GARNL3, BMS1P1, LOC124908064, ENSG00000257545,
HSD17B14, IFITM10, TUBA1B, RNF103-CHMP3, PTPRB, ENSG00000260443, ZCRB1, FCRL5, PPME1, UMPS, LENG8, AC134682.1, LINC02870, ANKRD13D, KCTD18, AC005786.2, ARHGEF40, OXA1L-DT, RAB29, RPL23P8, ENSG00000244627, AL157871.5, DDX11L2, PPP4C, DNAJA4-DT,
LOC105376292, GNG13, PRR14L, NFE2L3, ZNFX1, AC106037.3, LINC01778, NDFIP2, CCDC92, RNF128, TCAIM, LINC03100, DAPK3, SPTY2D1, MIR4734, ENSG00000232455, AC103740.2, CHCHD10, NIPBL, SEM1, MIR5707, POLR3GL, NLN, NBR2, AL512625.2,
CPLX3, FAM86B1, CSK, RPL7P30, FMNL2, AXIN1, GNS, INF2, NBAS, BICD1-AS1, GABPA, PELI1, ATF7-NPFF, UBL4A, SLA, HSPD1, PAFAH2, SNHG21, AKTIP, PARP4, SLC12A9-AS1, AL137009.1, CEP126, NECAP2, CHTF18,
TRIM11, TSHZ1, FBXL12, BLTP2, IBA57, ENSG00000145391, RNF185, U47924.2, ENSG00000273272, LYRM9, ENSG00000279029, SFSWAP, MRPL53, HAND2, STX19, IL1RN, PRCD, TEKTIP1, GCFC2, CSGALNACT1-AS1, PLSCR2, FCRLB, CLDN11, ITGB3BP, AL138760.1,
NPTX1, DRAP1, ENSG00000215447, TSSK3, SNPH, BCL6, TFAP2B, MRPL58, AC242426.3, NPDC1, NDUFS3, C10orf143, RBM43, GPX1, FBP1, SRSF6, FRRS1, TAF12, NUDT15, BTG3-AS1, RTN4R, AC100791.1, TOMM22, ZNF248, FAM47E-STBD1,
PTOV1-AS1, GSPT1, MIR210, AL121790.2, SNX12, C12orf60, ECRG4, CLEC1A, MARK4, UCHL1-DT, ENSG00000258244, FLNA, ICE1, REEP4, AP001363.2, HOPX, CTC1, BNIP3, UBE2E2-DT, DUBR, PLEKHF1, RNU4-41P, COXFA4L2, MIR5189, ENSG00000226570,
MT-ND2, FOCAD, NOP9, BPGM, TBC1D10A, NIPA1, ZNF605, CALM3, DNAJA1, EPM2AIP1, ENSG00000259285, BCL10, TRPS1, MNAT1, LZIC, FIGN, GMIP, UFL1, NAIF1, LINC00473, RPS17P6, SETD6, KLF16, TIPIN, FHL2,
ENSG00000273291, AL139246.4, ATM, VPS72, EPB41L4B, PTPRJ, LIFR-AS1, AKR7A2, IPO5, PLEKHJ1, LIX1L, MIR6790, TFPT, AC009133.2, AC005013.1, ENSG00000228506, H2BC3, SLC25A28, NPRL3, HSPB1, HNRNPAB, UCKL1, RB1-DT, ISG15, SALL3,
VWDE, DOK7, LOC389199, PGM3, HCN1, NCSTN, BCS1L, TGFBR3L, CSNK2A2, PPRC1, NSUN3, LRRC56, TICAM1, JPX, ENSG00000282381, DESI2, PARP2, TSPEAR, SCUBE2, SOX2, MYO18A, SLC35D2, PHOSPHO2, OXTR, ENSG00000267228,
POLR2B, ENSG00000254887, YRDC, TBC1D9, NAALADL2, LOC105370047, RUSC1, TTC33, ENSG00000232098, C11orf97, ENSG00000264070, TM9SF4, GSTCD, MIR1284, ARHGAP32, TACR1, ENSG00000278977, CGN, HSP90AA1, RNF19A, TTC39B, UBE2V1P4, AGAP1-IT1, ENSG00000259843, ZDHHC1,
ENSG00000234816, GNB1, SYDE2, ENSG00000229625, DLGAP1-AS6, CKS1B, MIR924HG, LRRC28, TSLIG3C, RRAGC, RPL22, CDC27, ZNF510, AC098850.2, GPR161, PLAC9, TBXAS1, ENSG00000279450, SCLT1, CREM, KIF26A, DAPK1, PLEKHA2, MIR302CHG, LOC100533631,
MIR7854, AC093249.2, ABCA2, KATNBL1P5, C17orf58, AC022113.1, PRKAG3, MIR302D, VMA12, BMP2, UBE3A, COMMD7, ENSG00000270761, CPE, LINC02950, CEP350, RHPN1-AS1, AC090679.2, ENSG00000255093, TIRAP, MYD88, RNU7-35P, SLC24A3, NDEL1, MACROH2A1,
ENSG00000249572, SLC26A9, PCDHB12, ENSG00000249141, AC012307.1, FBXW8, ZNF322, ENSG00000270861, E2F7, SPACA9, ENSG00000254893, CARD8, HNRNPM, DZANK1, IGFBP7, LY75-CD302, ZNF782, PBK, ENSG00000272259, PRUNE2, ASB9, TSPAN19, RPL29, ENSG00000239967, PATL2,
CAPZA2, ENSG00000233203, ENSG00000254706, WIPF2, SPG21, TUBB6, STAG1-DT, FAM86C1P, PGLS-DT, CDC37L1, ASTE1, UGT1A6, KLF4, CTSD, C19orf25, ADAP1, RAP2C, TTC23L-AS1, H2AC4, HIVEP1, SLC4A3, HDAC11-AS1, PPP1R3D, KCNG1, WSB1,
ARL6, LINC00466, SNORA3A, ALDH1A3-AS1, AC116667.1, ENSG00000267740, USB1, IVNS1ABP, PRRC2B, HSPG2, MOV10, YTHDF2, HIST2H2AA3, BCDIN3D-AS1, AC025257.1, POU6F1, UTP15, ENSG00000226580, PDZK1IP1, LINC02957, IRF2BP2, HSD3B7, PAEP, PSMA4, LINC01844,
ST6GALNAC5, PDXDC2P-NPIPB14P, ELL2, ENSG00000260469, MGP, LINC02028, CBX1, AC025442.1, TPX2, NKD2, DAP-DT, CHM, TSC22D3, SLC22A4, ARMC5, DNAJB1, CATIP, LINC00685, ENSG00000203441, LOC105372430, FBF1, TEX9, ENSG00000255465, ENSG00000233108, DEPDC5,
GPS2, MMP16, LSM14B, GPC6, SLC40A1, AL645608.8, B4GALT2, FANK1, OLMALINC, LINC00619, SMG6, MAN2C1, MTA3, GPX8, ENSG00000276958, WASHC3, ICE2, FOCAD-AS1, SET, EEF1E1, ENSG00000257345, ACE, LOC105369728, AP1S2, RPGRIP1,
PRRT3-AS1, MCCC1, REEP6, WTAP, AHR, NIPSNAP1, HOXB6, EID3, ENSG00000260874, VANGL1, DHCR7, ENSG00000245904, ATP6V1G2, ZNF511-PRAP1, RNASE9, AL352979.2, NDST3, MGST3, ENSG00000230866, AC021188.1, APH1B, ACOT13, SUFU, STK24, ENSG00000283010,
ANXA11, CCDC125, PHOSPHO1, ENSG00000270344, SEMA4C, EPN2, SLC28A2-AS1, AC114488.3, MRPS18A, PRIM1, ENSG00000280252, ENSG00000166272, ENSG00000228801, TMEM14A, AC072062.1, IGSF11, UTF1, SEC31A, HOMER2, BRIP1, ABCC11, ENSG00000237138, TTC29, METTL2B, ZDHHC23,
NHERF2, CDCA2, PSMA3-AS1, BUB3, Z97198.1, SLC35B1, MCC, RPS3, AC026316.2, NEAT1, PDE7B, ZBTB44-DT, TMEM87B, LURAP1, AATF, PSME3IP1, CHKB-CPT1B, AP005264.1, DROSHA, CYP20A1, YWHAE, EDEM1, TPI1, ZC3HAV1L, ENSG00000224851,
HCG25, UBE2L6, HUWE1, VAC14, KRT87P, PHF14, POU2F2, CYLD-AS1, GASK1B-AS1, CFAP57, AATBC, ZSCAN10, PSD, AC087749.2, TMSB15B, ENSG00000261220, DUSP2, AC114956.1, ENSG00000244541, LOC101927822, APOBEC3B, UNKL-AS1, NUDC, NEK8, KCNAB1,
ENSG00000272525, OBI1, HDHD3, C3orf18, LINC01275, MORF4L2, HMGN2, RAD50, MRPL54, PLAG1, AC007663.3, ENSG00000224208, CLU, FKBP8, CENPP, TNS2, ENSG00000214796, ZNF695, NANS, ADARB1, ZBTB7B, ANKHD1, FAM107A, POLD4, GPR153,
AC108142.1, SLC8A2, SERTAD1, P4HA2, ZDHHC17, PDLIM2, ENSG00000271482, MIR4674, POLE3, NEK5, LINC02875, ANKS1B, GGA3, PGF, MB21D2, TTC17, SETDB1, AARS2, AC010745.4, NXF1, DGCR8, HDAC5, LINC00629, AL359551.1, COL16A1,
ENSG00000245552, AC135279.4, AP000911.1, DDX49, PIF1, AL359706.1, AL590068.1, LINC00853, DTX3L, TRAF7, FOSB, PPM1A, KRABD3, IVL, RPL10, KTN1-AS1, TMEM175, LRRC8C, AC009570.1, DOCK5, KIF6, MTIF3, PPP1R12A-AS1, TENT5B, DGKI,
FLG-AS1, SPARCL1, LOC124901355, LINC00967, MAP2K1, NACC1, TM9SF1, SRSF5, NDP-AS1, LRRC3, TSPO, PDE11A, ESRRG, COX8A, CISTR, YPEL1, DTNBP1, FRG1, ZNHIT2, ENSG00000159239, THAP12, DYNLT2B, SNHG28, PML, ENSG00000236888,
TRIDDENT, ZNF713, STK17B, NSDHL, LINC01513, AC135178.4, ENSG00000278966, TTC16, ENOX2, ENSG00000218586, PGP, FGF1, RN7SL181P, TRBJ1-6, AC022154.1, MRI1, KPNA6, CUEDC2, HSDL2, ENSG00000249494, KRT80, PARAIL, LINC01134, COPE, GLRA1,
BICDL1, ENSG00000236807, SCGN, ENSG00000233333, CEP128, NPAS3, UNC119, CEBPG, SDF2, RNU6-481P, ITPKA, CYP4B1, SYT12, DTWD1, TMEM223, AC008440.3, ENSG00000260714, AC048341.2, KIAA0586, ENSG00000256594, NOL4L, LOC101929470, FBLL1, BRD4, TMEM205,
TSPAN1, LINC00869, PPM1G, ALG1L9P, KIF23, ENSG00000223475, ENSG00000188707, ENSG00000159712, RNA5SP215, QPCTL, LINC02848, EIF3I, PKP2, COL14A1, PPFIBP1, GJA3, ENSG00000271853, HMGN3, ENSG00000257920, AVPI1, BTBD10, AC016738.1, ENSG00000239523, ENSG00000256100, TDRKH,
POLR2J3-UPK3BL2, RNF25, AC068724.1, OXR1, TIA1, PLPP6, E4F1, GSE1, TC2N, SPHKAP, ENSG00000274864, ENSG00000248101, APTX, ENSG00000230955, SYTL1, EIF2A, ENSG00000226942, AC004839.2, ENSG00000217372, ZNF555, AC116036.2, CC2D1A, ENSG00000272057, GRPEL2, IL12B,
BCL7C, DDC-AS1, LYNX1, AC104653.2, ABCA7, KCNH2, Z93930.2, MTSS1, EIF3E, LINC00536, ENSG00000224896, NUBPL, CYP51A1-AS1, NR2F2-AS1, VPS37C, AC069213.1, CEP131, UGCG, SLC17A5, PKMYT1, TBC1D17, BOD1, ARHGAP33, RAB5C, LOC124900559,
LINC02093, ENSG00000239569, HINT3, COQ10B, GADL1, PTGES3L, RNFT2, ENSG00000227589, AC097724.1, NYAP1, RNU6-1105P, TRDMT1, CPS1, AL022724.2, INO80, ASB2, CALCOCO2, GOLGA7B-DT, LOC124903852, TICRR, LRP8, KLF5, ZNF8-ERVK3-1, EXTL2, LMBRD2,
ERLIN1, SRGAP2, NFATC2, PTGES3L-AARSD1, CLIC2, FOXC1, TPT1, ATG3, PABPC4L, ZNF691-DT, LTAP1, DDIT4-AS1, ENSG00000204860, AC008966.2, HNRNPDL, ENSG00000271727, NFE2L1-DT, LOC730098, MEF2C-AS2, TMEM145, LINC01132, SRCAP, NMNAT2, ADGRE5, AL160411.1,
SLK, MAP3K7, HMGB1P50, AC012557.1, FHAD1-AS1, FCRL4, LSM5, FAM120C, TLCD1, LINC02716, AP001005.3, SPMIP10, ANKRD39, C12orf42, UBE3B, STOML1, RMDN3, PROSER2-AS1, NPAS1, SLC35F4, CA9, MNS1, ENSG00000230710, ADO, SDCBP2-AS1,
S100A9, SNRPD3, FRAT2, TXNDC16, AC005323.2, POM121, ERMP1, ENSG00000115239, EIF4G2, GSN, FANCM, RPS4XP16, ZC3H6, PROX1, TSG101, LTBP3, ENSG00000279035, STK4, AL139286.2, MARCHF10-AS1, AC004771.3, PDCD5, C1orf198, RESF1, AP001062.2,
CDR2-DT, FILIP1L, SERTAD3-AS1, MRPS21, BUB1B, VPS25, AMACR, ENSG00000250634, DOCK10, TP53TG1, PKN3, BRD1, SCN5A, DENND4B, LUM, ORC2, ZNF385A, ULK2, STUB1, ENSG00000229367, M6PR, RNU6-951P, HYLS1, VAMP1, ZNF711,
MIR1289-1, ENSG00000253111, LINC02410, ATIC, LOXL1-AS1, SPNS2, LINC02579, TESC, SAMTOR, SHLD2, PCDH7, MCM3AP, PCGF2, ENSG00000242759, ENSG00000250629, STX18-AS1, ABHD6, ACCS, NXT1, TRABD2B, ZNF516-AS1, TRMT6, WDR73, INTS6L-AS1, ENSG00000278991,
KCNK1, DLG3, SMG7, ENSG00000240790, MT-TE, NEO1, LIN54, SQSTM1, TRPM6, H1-9P, TARS3, OSTF1, RUNDC3B, TRMT10C, HAMP, FNBP1L, HDDC3, NUP98, RASSF4, SETBP1-DT, CERT1, PTH1R, MIR4665, LOC105378933, RAB23,
IKBKE, NXPH2, LOC107985535, DRC3, AC084082.1, ENSG00000274259, ENSG00000272104, WASL-DT, ENSG00000266202, MROH1, RPS25, CFLAR, UVSSA, AC115622.1, CTU2, STEAP1, LENG9, LTN1, PLCD4, ENSG00000279255, SCO1, RMP64, HDAC3, ENSG00000267059, AC001226.1,
PRMT1, RNU7-20P, XKR9, SMARCA4, ADRB1, LZTS3, CEP120, ZNF394, VSTM5, LINC00570, H2BC18, FAM25A, OMA1, CCDC42, STON1, CCDC183, ENSG00000196933, RAP1GAP2-AS1, ENSG00000273217, ENSG00000258790, NDE1, NEDD8, GRB2, OR5H5P, NUP93,
TULP4, UHRF1, C2orf68, AC012317.1, ADGRF5P1, AC091544.4, KCTD15, SMURF2, CYTH2, CALCRL, DMWD, PRDM9, CHD1, NRDC, TMPRSS11E, PCSK1, NR0B2, GFOD3P, MIR1258, GTF2H5, IMPACT, IPO13, ELP3, MIR554, AC021016.3,
ZNF226, CCDC28A, ENSG00000197943, VPS33B, LURAP1L-AS1, THYN1, MIR203A, FAM221B, GNPTAB, SLC39A14, ANAPC5, ZNF267, PPP1R16A, TMEM63A, CHD2, AL513314.2, EMC6, ABAT, PGLS, CDKL3, ZNF343, AC005486.1, EIF2B4, GLYATL1-AS1, FNTA,
ADSS1, DHFR2, CDC42, ENSG00000233547, PUM3, ATOX1, ST8SIA6, RGL1, SUSD6, MAP3K20, SNAP29, ERV3-1, AC090970.2, SMARCAD1-DT, AKNA, BRF1, GTF2B, VPS13D, UBE2V2, EML1, AC003102.1, CNTNAP2, GOLT1B, PXN, DNLZ,
ENSG00000262587, SEMA3C, NAPB, KCNB1, IL34, CSRNP2, BLM, CXorf38, ENSG00000226944, SNAPC3, NCOA6, LOC102723536, STN1, AC034102.3, ENSG00000256969, PLPP4, RN7SL446P, ENSG00000265690, LRRTM3, CDC42EP5, REL, MT-ND4L, PANO1, AL513211.1, BNC2,
LINC01503, EPRS1, ENSG00000260650, PNO1, NTM-AS3, MRO, MCM3, PLXNB1, OSBPL5, PSTPIP1, POLD1, RNU6-1013P, SFT2D2, GPAA1, ENSG00000274884, ENSG00000204055, HBS1L, HOXA1, ZCCHC10, BUD13-DT, EN2-DT, ENSG00000221514, HSPBAP1, GUF1, N4BP2L2,
RASGRP3, OLR1, AACS, ENSG00000270673, DCAF11, NPHP1, CAMKMT, WARS2, STBD1, ENSG00000249312, GDF6, IRF2BPL, PPM1M, SEC61B, MPHOSPH6, DUSP19, ENSG00000214999, VIPR1, AC137590.2, SNUPN, RTN1, SHC1, OXSR1, ADGRA3, ENSG00000260774,
NETO2, RTF1, TTF2, AC010547.2, AC009365.4, TMEM203, AC012150.1, ACTR1A, DCDC1, HTR1A, HOMEZ, FNDC3B, MIR135B, ENSG00000263627, ATP7B, ANO10, AC040170.1, MCM8-AS1, CWC27, RALGPS1, UBE2R2, RIPOR2, HOOK2, POU2F1, ATF3,
NOL8, AL356289.1, CRELD1, ATP2B1, SDC3, CCDC3, AC012409.1, ITFG2-AS1, RPL7, SLC60A2, PLTP, PARD3, E2F8, LINC02226, ZNF573, RAB5A, CHCHD5, ITGAV, MRPL50, PROCR, GLUD1, CCR7, ANXA6, BAIAP2L2, RNU6-1008P,
LINC02243, PXDN, RNF6, KCNIP1-AS1, ENSG00000271109, NRF1, AC093503.1, COL6A4P1, PTPRM, NOP2, EEF1A1, ICAM4, DLGAP4-AS1, MICOS10, XYLB, ENSG00000254140, AFP, ENSG00000274817, GALNT8, RBAK, ENSG00000204685, ENSG00000279227, KIAA0040, KRT18P55, TBC1D8-AS1,
AP001046.1, C1orf216, SGPL1, ENSG00000228700, MIR4767, MBTPS2, AKAP1, WNT2, METTL23, LINC01429, RPS7P1, C2orf72, DDB2, PLEKHH1, USP35, SLITRK1, CARMIL2, PPHLN1, ARHGAP36, ZFYVE9, AC010997.3, ENSG00000228175, ANKLE2, ENSG00000250600, ENTPD7,
ENSG00000279161, UBALD1, NAA60, TMEM165, AL358933.1, GNA12, LINC02389, SH2D3C, B4GALT1, SOX2-OT, SLC11A2, ALCAM, TMEM106B, PPP1R2, STOM, WRAP53, IRAG1, TMEM231, ENSG00000258595, LINC01775, GLIPR1, MAP4, PLIN2, RPL35A, RAD23B,
THAP8, PIN1, ATRAID, KCNC4, MIR4727, KIF15, RPL11, DMTN, IFT27, NQO1-AS1, ENSG00000228432, MC4R, ENSG00000272921, ZNF24, LGR6, RELL1, RBM8A, PALLD, ING1, FNDC4, SLC2A8, GLUL, LOC100130612, BMP6, ENSG00000244265,
BMP2K, CEP83-DT, EEF1G, GOLGA8B, CACFD1, NRIP1, ENSG00000248925, WASF2, ENSG00000259562, BRI3BP, ENSG00000259059, ZNHIT1, TNFSF10, MYRFL, MIR550B2, TRMT13, C12orf76, TIMM10B, GYPC, REEP3, NKAIN4, ASF1B, RPL13AP27, AOX2P, FMNL3,
ERP27, OTUB2, MIR6782, GJB3, ENSG00000256176, GIGYF1, PRKCSH, ETFA, UNC5B, LAMB4, ENTPD8, SPTLC1, VPS28, HMGB3, MYL12-AS1, LINC01603, CDIPT, ENSG00000256514, AC078909.1, ENSG00000267751, ENSG00000225513, ENSG00000228624, LINC01336, C3orf38, CABP1-DT,
EN2, LINC02288, CD109-AS1, PACS2, ENSG00000262097, TMX2-CTNND1, NCK1, C1orf220, XXYLT1, AL512604.3, ENSG00000236519, ENSG00000267121, CCDC22, TRAV13-1, ZER1, TSEN54, CNOT1, RAB24, RPAP3, CDS2, NOTCH4, AC007250.1, JAZF1, AL365203.2, MCM4,
STT3A, CCSER1, DPY19L1, ULK4, PFKFB4, ZFYVE21, DRAM1, ANKRD36BP2, LINC01779, KCNH3, CBX7, KCNK13, ENSG00000250362, ENSG00000231991, EPB41L2, TNFAIP8, ZDHHC16, SLC35E4, NRP2, LOC105374428, SPRTN, RFK, SCARNA13, ZAR1L, VPS50,
CUL3, PDZD8, KDSR-DT, RPUSD3, C19orf73, TSR1, ENSG00000228956, LCMT1, NCEH1, BAIAP2-DT, GLRX, WDR5B, H1-0, AC104662.2, MDGA2, PIGW, SNX31, TMC8, VWA5B2, NHERF1, TMEM123, CLHC1, HHIP, SLC9A7P1, S100A4,
IBA57-DT, PRAF2, DGKA, LOC100128770, TLL2, HOXD3, EEF1AKMT3, ENSG00000228328, SCAF4, PDGFC, SH3BGRL2, CCDC157, RPL21P122, NALT1, EFS, ENSG00000257649, DOCK9, LRPPRC, SOCS2, SLC9D1, ENSG00000263873, MYOM2, TDRD10, ENSG00000254842, TSNAXIP1,
ARMCX6, NUTM1, AL512274.1, NUP210, ST8SIA1, LOC124906209, SDAD1P1, TMEM258, CEBPA-DT, KANSL1L, ZNF597, AP001160.2, OGDHL, ABO, ENSG00000260018, MPND, CES2, LRRC45, FUBP1, SDR39U1, PHTF1, EIF2D, TMEM94, KLHL22, TXLNA,
MIR23A, STAM-DT, ALAD, RPL10A, TIMM23, ENSG00000253553, NARS1, LOC101929488, MATK, ZBTB12, MIR548AW, TK2, AC110769.2, ENSG00000232065, NPTN, SINHCAF, TTL, ANO7, ENSG00000259467, TUBA1A, SLC25A22, ZNF721, RN7SKP276, GRAMD1C, CD59,
CDC42BPG, PROX1-AS1, MSC-AS1, PDPR2P, HOXC13, ENSG00000279423, ZNF671, TRAP1, PROSER2, ENSG00000271949, ENSG00000249738, AL138885.2, FGF12-AS2, FAM110C, AC015871.4, ZMYND15, TBCB, GPC5-AS1, EML4, MRPL55, BX284668.6, MTFP1, CUL1, SLC38A7, RETREG3,
NEDD4L, PLEKHG3, AC004803.1, CDCA7, ENSG00000280122, MORN1, AC005920.1, ESCO2, SERPINA3, IGF2BP2, MPDU1-AS1, BLTP3A, RFX5-AS1, ENSG00000186448, RPUSD2, CDC25A, BZW1-AS1, AC010333.3, ENSG00000229666, CLIC1, KLHL4, SLC26A2, DDX59, WAPL-DT, ENSG00000119812,
SNX21, GPATCH8, GAN, ENSG00000213786, ENSG00000236200, KDM3B, AP2A1, TSFM, LOC100131496, RN7SL346P, CDKAL1, RNU7-26P, FBXO10, LINC02102, TGM1, ADK, MAPK3, AC078929.1, GRHL3, CEP15, ENSG00000239828, ITGA9-AS1, LINC01750, SYNCRIP, AC023137.1,
FGD4, LRRD1, POFUT4, RCN2, PDCD6IP, SNORD50B, WIPF1, ATP6V1E2, PABIR2, AC009118.2, DNAJC25-GNG10, SLC4A7, PXYLP1, LRIG3, RSRC2, DXO, ENSG00000259354, RNU6-531P, CERS6, CABLES2, HNRNPA1P57, DHX57, NID1, PHB1, PDZD7,
PRR16, AP1M1, SRCAP-AS1, ZNF487, AC135048.3, MIR365BHG, RNF13, AFDN, HS3ST5, MED12L, ATR, NGEF, CNOT2, EIF3G, CGB7, ZDHHC22, ABLIM3, ACHE, LINC00901, RAB40A, CIMAP1D, CHST15, TBX3, TSR2, RCHY1,
ATP6V1D, SNX9, NDUFB5, LINC01639, DMRT1, UBE2I, RNY1, ENSG00000256343, LINC00838, ENSG00000237923, ATG10, STKLD1, TADA3, LMF2, SART1, LINC01126, HECTD2, PARL, RMST, C10orf95-AS1, TGIF2, EXOG, NME7, TRHDE, ENSG00000272146,
LCN2, NBPF11, HSPA13, BRD9P1, CPM, HSPB3, CDC42EP3, ZNF365, CFAP45, CACTIN, AL121992.2, LINC02210, CORO2B, NOLC1, P4HB, KBTBD3, BAZ2B, RN7SL648P, ZNF497, PLBD1-AS1, RPF2, CATSPERD, CXCL17, RPAIN, ENSG00000258552,
ATP6V1FP1, PA2G4, AC020910.5, ZNF542P, DICER1, HSPB8, PPP5D1P, SSBP1, ENSG00000215483, ZNF281, DIS3, NDUFAF4, ENSG00000283196, AC020891.1, ZFP1, ABHD13, GPR63, AC083864.1, BHLHE41, PDGFRA, RASSF8-AS1, GGA1, RASAL2-AS1, ENSG00000242314, IPCEF1,
LEPR, RAD51AP1, ZBTB38, POLDIP3, NAA35, LRRK1, CFB, PALB2, LPAR6, SUDS3, GMFB, SNTA1, METRN, ENSG00000239969, VEGFB, HIP1, LRIG1, NOL9, STRN, APOLD1, CCNE2, C6orf62, MALT1-AS1, ENSG00000256591, LRRC37A6P,
TMEM263-DT, SLC38A11, TRNT1, APC, TIFA, ENSG00000279781, SNHG19, PDE2A, SLC30A6, PRPF40B, WDR46, ARL6IP1, DGUOK, RTL8A, NFKB1, GAR1, FBRS, CDC25C, PAGR1, BLNK, RELN, HYKK, PRRT4, PTPA, CRLF1,
PNPO, ENSG00000280027, ENSG00000272645, AL121929.1, HFM1, DAZAP1, DET1, KLRG1, ZRSR2, AC104472.1, FKBP10, RNH1, ZMYND19, CEP170, RNU6-909P, SNORD34, ANGPT1, MT-CO2, ENSG00000182057, CCDC7, SULT2B1, ENSG00000228791, ZNF818P, ATP13A4, CCND3,
LOC101927468, CTTNBP2NL, ENSG00000272888, ZBTB9, NCKAP5L, GDPD1, DCTN6-DT, ZNF385D, POLG2, CCL2, METTL8, EEF1DP5, GPR199P, SDCCAG8, ARID3C, CXorf58, ABTB2, ENSG00000256073, ENSG00000228702, SPACA5, ZCCHC8, NAGPA-AS1, NFU1, TRMT2A, SYVN1,
PAPSS2, DNAJA4, PTCH1, STRAP, CCNC, TMED10, SAMD4A, EREG, MIR1224, CENPV, ENSG00000253618, FBLN1, CFAP20, F2, PUS10, ECM1, SH3TC2, MANEA, RPL23AP79, ENSG00000279742, METTL4, AL512380.2, SNORD32A, CEMIP, ZNF714,
COL12A1, ALKBH2, LOC105371430, ENSG00000233797, BPTF, AL358115.1, ENSG00000279584, HELZ, ENSG00000186493, ENSG00000203804, IL1B, TFAP2A, ENSG00000269514, LMAN2L, ENSG00000227492, PELO, PIK3C2A, CIT, PRTG, NME1, DALRD3, RASSF8, RNF150, MAGOH, MRPL16,
ENSG00000266955, ENSG00000267446, MEN1, MIR199A2, TMEM126B, GRHPR, BLZF1, SOX13, LINC01179, ENSG00000252284, GLDN, MVK, ALKBH3-AS1, NUP58, SPECC1, ADAM17, DPP7, TMEM51, GALNT12, PRKAB1-AS1, FYRD1, RAB43, AC138932.2, CTDP1-DT, AMIGO3,
BRD9, SYDE1, BAG6, QPCT, ZNF700, BCKDK, WNT5A, AGAP3, AC007663.4, ENSG00000280530, PSMD4, PRICKLE3, PHF2, NUTF2, CAND1, NMI, LINC03011, OARD1, NELFE, LINC02980, PRR29-AS1, DPF1, ENSG00000224666, AL591926.5, DNAJC1,
ENSG00000267332, JAG2, CRYM, AL049840.4, TRIM41, RPGR, ERGIC3, SPMIP4, ENSG00000258592, WIPI1, SEMA3B, EGOT, ERLNC1, SNORA73A, NBPF1, KCNJ13, GFOD2, ENSG00000228917, SNHG29, SCN1B, ENSG00000205794, NOC4L, RNU2-4P, FLRT2, ATF5,
APIP, ZNF787, CNDP2, LINC00574, SYT5, RNF223, SCAND3-AS1, RNY3, WDFY3, AL451137.2, AC011997.1, TRAV25, ENSG00000228450, ID3, RASGEF1B, PPP2R5B, TMEM123-DT, LINC01686, USO1, C1orf174, RAB1A, CT70, KHNYN, HOXA11-AS, RNF17,
ZNF442, EHD1, ENSG00000259164, PTPN12, ENSG00000245330, ARVCF, RAPGEF4, ENSG00000279692, AC055811.1, UCHL3, ANKRD22, MIR3188, CAPN12, RPL5, GTPBP6, ATP5F1A, SSR3, SNAI1, HIP1R, GHRLOS, SMARCA1, COL4A2, MIR3195, PTPRH, MOB3B,
ENSG00000255606, FUCA2, HADHA, ENSG00000276015, TSACC, ALG12, LEKR1, CNBD2, ENSG00000228835, FAM86DP, SLC75A1, CCDC59, MMP25, ACY1, ENSG00000167774, PEX6, ACP1, FANCA, NLRP14, CRACDL, ZKSCAN2, PPP1R36, CELF2, PTGR2, HLA-F-AS1,
AC074194.1, ENSG00000231881, ENSG00000270299, RHPN1, MFSD1, MIR3181, PPP4R2, CNTN5, AC091849.2, MINDY2-DT, UACA, PPP1CC, ASS1, ARHGAP20, DIXDC1, ENSG00000275372, HLCS, CELF6, RPS3A, ITGA5, SIKE1, PIGT, TXNDC9, GAS7, PCBP3,
VESTAR, MYO6, ENSG00000260572, RECQL4, AC243960.3, ENSG00000280134, YIPF1, NCOA7, AFF1, ELF5, CIAO2A, MTRR, BAG4, ENSG00000237352, PRDM6, HSD11B1-AS1, SHCBP1L, DOK6, DPY19L2P2, AC091965.1, DNTTIP1, KRT19P2, FBXW2, DAO, TMCO1,
NANOS3, ENSG00000259319, ENSG00000254892, KLHL28, FCRL3-AS1, NDUFB2, RN7SKP241, MBOAT7, CCNP, PCNX3, ELOC, CAP1P2, MBD2, HSPA12A, FUCA1, NARF, TTC32, ENSG00000280331, SELENBP1, LINGO1, MYEF2, CP, ZNF276, PCDH10, AC011509.2,
LINC02343, FAIM, TOMM34, SNORD46, SKA1, SPOCK1, ALDH4A1, ENSG00000250344, ENSG00000251079, AC008622.2, RBM26, STXBP3, LOC100652967, VBP1, GARIN5A, DKK3, SPOCD1, ENSG00000248121, RANGRF, ERI1, CZIB-DT, BYSL, TNFRSF25, RRP7BP, THY1,
ACTR3, DSCC1, DIABLO, ANKDD1A, UFM1, LEPROT, GIN1, ARPC1B, EPDR1, ADRA1A, MTF1, ATP5PB, SMAD2, NOTCH1, BRME1, TMEM51-AS1, KDM6A, GTSE1-DT, CNTNAP5
